# 17616640-TableS3

Organism: Homo sapiens
Source: Harmonizome dataset GeneSigDB Published Gene Signatures
Set type: PubMedID
Association: gene-PubMedID associations by PubMedID of publication reporting gene signature
Measurement: association by data aggregation

Genes (3033):
SLC12A2, RNF126, ZNF786, PCNP, KLF2, NRG4, LYRM7, AGAP4, RUFY1, DEF8, ELFN2, TSPOAP1, RAB33A, ANK3, SLC7A9, ZNF22, ZFP91, TRIM35, MALT1, ZNF616, MRPS35, TRAPPC6B, GPR108, TP73, ACYP2,
ASNS, MTDH, NAXE, AKR1B1, ZMIZ1, PLS3, NFIB, ESYT1, ZNF532, DHX9, PCYOX1L, FOXH1, EDIL3, TOR1AIP1, PSMD12, ARHGAP39, CLK1, FUCA1, KLF11, RPRD1B, ZNF544, UBE3A, VPS29, TIMM9, DDX1,
NKRF, MRGBP, POP4, HCK, RRP12, CTHRC1, FAM120A, ADSS1, STIM2, ALG14, AXIN1, APOC4, TNFRSF14, ZNF366, DISC1, AKAP1, ZBTB21, ANXA7, SPACA9, ERCC6L, ADCY7, XK, PHETA1, GFUS, SNTA1,
ZRANB2, NUDCD1, MAOA, RBBP7, SLC4A7, WTAP, CRLF1, EMC7, CREB5, CNOT4, DTL, TRADD, SPECC1, LRRN1, MCMBP, ATG4C, S100A6, BMI1, HEATR6, AKIP1, APOL3, RCHY1, MYL12A, TMEM14B, FUT4,
ABCB7, E2F7, ITGA7, TNFRSF1A, AMFR, SEC61A1, PILRB, EFNA1, TLE1, TIMP3, UBE2J1, RFXANK, SLC25A26, GTF3A, WNT3, TBC1D22A, TRIQK, TTYH2, MDH1, PCLAF, USP22, ZNF618, SLC40A1, ADM, PEBP1,
PTPN3, TOM1L1, PMAIP1, PYCR3, FAM89A, RSRP1, ASNSD1, AK3, PNO1, DIAPH3, CDIN1, GPR18, VAMP4, GGACT, FARSA, SEMA3C, CENPM, DNAJB12, B2M, NIPA2, MXD3, FAM13B, LMO4, MUCL1, EP300,
SKA2, SLC16A9, ARTN, SEC63, ETV5, PTPN22, HSFY1, RPS19, SH3BGRL, TCP1, DDB2, HIKESHI, GCC2, PSMD4, LYL1, ARHGEF18, CMTM3, PCED1B, CLDN3, WEE1, ZNF473, YJU2B, PCDHB5, MED4, MTPAP,
SETBP1, METTL8, PSMB5, PAIP2, WASHC5, PDCD4, CIBAR1, PCSK6, SYNGR1, LTA4H, SAP30, CALHM2, GCSH, CD38, RPUSD2, TEFM, NDUFB8, IPCEF1, ARID5B, JPT1, F8, CREBBP, KLHL42, PABPN1, TRAPPC10,
NOP53, QPCTL, MAPRE1, SLC35E3, CNIH3, RIF1, SMARCAL1, TANGO2, PNPLA2, MKNK1, ATIC, THAP4, HIVEP2, SCFD1, SPRYD3, EXTL3, TYRO3, ETFA, TRIM8, DLD, ARF5, RARS1, RAD21, DDT, SEPTIN7,
HP, IP6K2, MRPS16, TRIM66, NSF, MRI1, HEBP2, UTP25, LRRC39, L3HYPDH, TMED5, RPS25, CLEC16A, PIGF, SHQ1, GTF2B, LACTB, HPF1, CD3G, MAPKAPK3, FAM241A, CLDN5, MMUT, ITGB6, COBLL1,
DPP8, GGA3, PEX3, SRA1, ADRA1A, RPS24, SGIP1, KLKB1, TEPSIN, WDFY2, FAM209A, WDR12, MED1, NECAP1, WNT6, PRADC1, GPCPD1, SAMSN1, MCF2, TUFT1, PABPC4, GPN3, GSTM3, GPX1, SLC25A51,
MAP1S, RAB20, ABTB3, THBS2, MED17, GRM4, USP48, NFIL3, RPS3A, PRKCZ, CREBL2, ZNF521, KLF13, CPVL, PDE4A, ACOX2, BRD9, NUB1, DNAAF9, SET, USP4, NUP35, HOPX, GCH1, PLS1,
AHSA2P, AMDHD1, SNCB, QKI, PRDX4, ZKSCAN4, CAMLG, CFHR2, PIK3C2B, MBOAT2, FGF9, CASD1, ATAD1, JHY, RBM3, SLC25A3, NUDT21, FXR1, DGCR6L, AMN, PLAU, KDM4A, PARP4, NAA30, H2AC6,
HCN2, RRAGC, SSTR2, BZW1, ZBED3, PRKD2, CYP4F12, ZNF135, MYL12B, LPIN1, CAD, ELMO1, TCHP, NAGK, EMP1, ZNF469, TMEM68, RASA1, PIGN, MAML1, ABCD4, FDX1, VAMP8, XTBD1, SDAD1,
RNF4, DHX40, CAPN2, FEZF2, JMJD1C, RABL2A, NDUFB5, MAGED2, SOBP, LMAN2L, NT5C2, B3GNT2, ARHGEF7, PGM1, ACYP1, GLA, ICMT, PDHB, LRCH1, SFT2D3, C11orf68, CCR9, DYNLRB2, RAB24, PRX,
SUB1, TGFBR1, TIE1, SNRPD1, EFTUD2, EAPP, PCDH17, HPRT1, ECHS1, SLITRK1, NASP, ACTG1, RRM2, VPS41, LYSET, AKNAD1, KDM5B, TP53RK, AKR1A1, MRPS14, SNX4, PCYT2, FDX2, RNF39, FAM174C,
HSPA1A, AMOT, MTERF2, MAD2L2, CDKN1A, NUBP2, TMEM183A, TRMT13, ST6GALNAC2, UQCRB, DRC8, AGPAT3, CELA1, C21orf91, GSTO1, SAMD13, IRS2, SFMBT2, MRFAP1L1, KGD4, PRPSAP1, RBM22, KLHL12, MYH10, RPP38,
TC2N, RHOD, IFTAP, SOD1, PSMA2, CNIH1, RPS6, NUDT12, MAP3K12, DBF4B, GTPBP6, SMIM20, SNU13, PLAGL2, NECAB2, EPHB6, KRTAP5-2, CORO1C, PROM1, TMEM70, TMEM9B, PECR, SPSB3, EDEM1, SF3B5,
ZFP64, MTARC1, TSTD2, PSMG1, USP32, EVL, HACD1, DUSP3, CASTOR3P, SMPD4, YIPF4, ZNF155, WDR18, MARVELD2, AIRIM, COPS4, NDUFS6, IL12RB2, NUCKS1, DLEU1, GALNT2, RPS6KA5, C1orf216, KDM7A, ARL6IP1,
MZT2B, OTUD6B, CASP6, MPHOSPH9, XPC, DYNLRB1, DYRK1B, UQCRC2, FAM156A, PDE3A, PTGES2, MPO, IFITM1, GNL3, RAP1GAP2, RPS14, DBF4, XKR8, SEM1, ACBD5, ANXA1, SRPK1, PGBD1, GPR160, RASAL3,
RFLNB, ANXA11, SPATA13, HERC1, SLC33A2, RASSF9, CDC42SE2, DBT, ZNF607, PGRMC1, FLNB, DUSP1, SCD, MRPL51, APRT, GNS, TUSC3, CITED2, RBFOX1, GARS1, ARHGDIB, BTAF1, MSI2, PDIK1L, MRPL42,
CSRNP2, MIS18A, FAM120AOS, COX5A, SF3B1, CDC42SE1, HCCS, BEX1, LIPE, AKR7A2, ZNF12, CCDC174, FIBCD1, STK32C, EIF4H, ERGIC1, TBXA2R, CEP70, TAF9, SLC29A4, RBM26, LSM1, CNPY2, UBE2V2, POLD4,
VIRMA, INPP5F, B4GALT1, TXNL1, EIF3I, THAP11, GNB4, H2AZ1, RPL38, FBXW11, PTMA, DDX49, PNMA1, JAG1, DR1, S100A10, ZDHHC6, TMEM101, CTSD, ZBED11, TMEM267, KCMF1, RNPC3, FGFR1OP2, TMX1,
COPRS, DMRTC2, CHST2, FGF8, CCNO, HPS6, PRPF38B, LIPA, DAZAP2, RBM45, ADAMTS1, PPP1R3C, ACBD3, DRD4, NAA50, NFE2L3, TFRC, CUTC, TDP2, TLE3, DHRSX, CELSR2, SERTAD1, AS3MT, SFPQ,
TMEM63B, PGM5, NOTCH2, SERF2, NSDHL, ABCE1, GLIPR1, GRAMD1A, UBE2F, FASTKD3, SP100, PCMT1, MTO1, FCHO1, HSP90AA1, NOP9, CALD1, PAM, TSFM, RPS6KA1, UBE2Q1, AOAH, FAM24B, EIF1AX, SENP7,
BAG3, P3H4, PSMC3IP, DRAM1, NFE2, CPNE3, DTX4, FAM90A1, EEIG1, RPL7, BAZ2B, TMBIM6, GNPTG, SNRNP27, SHFL, NUDT2, FDPS, MIMS1, IGFBP1, COIL, PADI4, ENTPD6, SLBP, PRDX6, TMEM123,
RNF144B, PDZD8, JAM3, NCAPG2, RAB3IL1, EDF1, FHIP2B, TBCE, RASSF5, FERRY3, CIRSR, IRAK1, ICA1, TRRAP, CLTCL1, SYPL1, COQ10B, CA2, DYRK3, C12orf75, TMEM145, NSRP1, UCKL1, TSLIG3A, PAN2,
TNS1, RNF130, TP53BP2, ATG2A, AIMP1, TMEM167A, SIAH1, C2CD2, ACSL5, HS6ST1, SLC45A3, AKAP19, POLDIP2, HNRNPF, KIF23, CDC42EP5, UXT, GNG13, F10, TPRG1L, TXNDC12, UMPS, CHEK2, HTRA3, ZNG1A,
TMEM87A, CTNNAL1, POLR2F, TIPRL, MMGT1, SCML2, BBS4, COXFA4, PPIP5K2, LMNB1, ISOC1, PIBF1, ING2, TPCN2, CHSY1, CUEDC2, HERC5, NMU, TSHB, RPN2, CYB5D2, LCMT1, PICK1, TFB1M, ELOB,
COPS2, STMN3, ADCY6, TUBB6, ATP5F1C, RBBP6, ACOX3, AP5M1, MPL, PARP2, PNPLA7, NELFE, SH3GL1, ATP1B1, SYAP1, AHCY, TESK1, BARX1, CYP1B1, PPIL3, PPP1R16A, MFSD2A, CGGBP1, TOPORS, CUL2,
LYST, HACL1, ELOF1, DNAJB9, AREG, MRPS24, ADAMTSL2, CDAN1, PCDHB2, TANC1, ETFRF1, DCAF5, MTIF2, SSBP4, VAMP1, PUSL1, SLC2A6, ETS2, ATP5PF, CLDN12, OPCML, NEK3, SLC52A2, OSTF1, SLC26A6,
ASXL2, QTRT2, PRKAR2B, RGS5, ERMARD, NREP, ZNF606, GULP1, TNFAIP1, SFXN3, RRBP1, LDAF1, ACHE, TMBIM4, PCCB, MCM5, PRELID2, AMOTL2, COX4I1, NUS1, ATP5PO, PPDPF, LBH, CTPS1, CDK1,
OPLAH, USP14, PANK1, CEP170, EEF1E1, GPR87, CENPK, ESAM, PYM1, MEGF10, DDX5, SRI, PAXIP1, CKS2, YPEL4, RHOG, GALNT5, DRG1, MPLKIP, DSTN, GSDMB, ANKRD50, PSMD10, ZSCAN18, ARPC5L,
LRRC27, H1-2, MAL, TIMELESS, STX8, ZNF37A, PLPP5, OARD1, SSB, RGL1, USP30, TBC1D3F, HDAC3, LONRF1, BIN1, PWP1, LGALS3BP, BMERB1, ATP6V1D, TRIM40, SCYL1, NDN, CLINT1, VAPA, FHL2,
TMEM86A, RELL1, CSNK1A1, PNISR, CERK, TMEM98, HSF1, NDUFS3, MAGEL2, MEPCE, HABP4, CEP44, ELMO3, KDELR3, STT3B, CDR2L, CCDC112, HSD17B11, SOCS5, GP2, H2AZ2, CHMP7, CDCA8, ZMYM1, LTN1,
ALG2, RANBP2, COQ3, SFXN2, ZNF770, LRPPRC, GSTM1, DHX37, YPEL3, METAP2, SRD5A1, SAP30L, IFT52, CHORDC1, SENP6, BET1L, CEP192, CEP89, NHERF1, CEP112, MEST, SEC23IP, CCDC77, NAA20, CEBPA,
CDK19, MYOZ3, CIAO2A, CDC16, EHHADH, PFN2, PCNX4, HMGN5, CCDC181, ST13, ADI1, FRAT1, ASCC1, CRAT, SNRNP40, INTS6, BST2, PLSCR1, GRHPR, CDC6, TCEAL9, WHR1, BACH1, DPH5, BCAR1,
TICAM1, ARV1, SGSM2, APOL1, SNCG, G3BP2, TMEM209, PGC, PBX4, PTGFR, CMSS1, ETFB, UROS, RBM25, LRP8, ASAH1, RNASEH1, POLR2I, ACTR8, SALL2, RECQL, SLC15A3, KBTBD8, GEN1, GRB2,
PKIG, NPDC1, FOXO1, PSMD7, UBE2B, NOS2, FNDC11, RPS27L, NDUFB9, UFL1, SIRT5, DECR1, EBPL, DNAJC10, TAF6, MTA1, NFKBIA, EIF3K, H2AC25, PARVB, TCF12, PIN1, ATP6AP2, EIF2B2, METTL13,
NSUN4, RAB4A, UBALD1, RASGEF1B, MATR3, SNRNP70, ATF3, PTTG2, C6orf62, PPP2R5B, A1BG, PSMA1, AGPAT1, DYNC1I2, DNAJC19, MCM8, LPAR1, SESN2, TAF7, TCTN3, RPL27, VIM, CLEC11A, PNMA3, GYPA,
FNBP4, BCKDK, TJP1, PSMA3, LHPP, KCNK17, CYBB, RUSF1, SLC15A2, AP1S1, KIFC3, ALKBH4, TPT1, MMP23B, C1orf56, AMPD1, FAM241B, GRAMD1B, RAN, COL4A5, MACO1, CTBP1, C5orf24, PROSER2, TBXAS1,
ERBB2, KIAA1586, RTF1, CKAP4, ZFAND1, GZF1, STARD5, DEDD, HENMT1, GALNT1, IFI27L2, NCBP2, TSG101, SLC25A17, FADS3, ENY2, HLA-DPA1, ZNF627, SREBF1, BLVRA, TMEM219, KIAA1217, FAM153A, CHCHD2, SCAMP4,
IVNS1ABP, SSBP1, ALG1, FLII, SLC6A14, DHCR24, PEX7, LAPTM4A, S100A11, APBB3, TMEM60, BIRC5, SMG1, GPN2, TELO2, FAM117B, LRP3, TRIM16, OIP5, SNX3, SH3BP5, RETREG3, DPYSL3, PROS1, KTI12,
ARHGAP1, THBD, PPP2CA, GBP2, MAMDC2, RPAP3, RHOT2, METTL15, BLM, CREB1, EIF5, RNF207, E2F2, SERPINB1, HEXIM1, ZSWIM5, CDS2, RABL3, LSM11, KRT15, EMC6, SETD6, CA8, FSTL1, GHR,
GAK, H2AJ, HCLS1, ARHGAP9, BNIP3L, TXNIP, TOX, PRMT2, MMACHC, TTBK1, NAA35, SOX9, CDC25B, ABCA5, HNRNPAB, AMPH, DPH3, TMEM121, CCDC126, RAB27B, COMT, KIFC1, ZBTB45, GNB1, VPS8,
PYCARD, F8A1, IL16, CNOT1, RBX1, CACYBP, NAPG, RAB34, CWC27, TSPAN31, RELB, YY1, ATF7IP2, ELP2, TMEM50B, SMC3, CLPX, TBP, TEX29, TCF3, MAGEH1, FAM217B, SLC35A3, TFPI, KLHL36,
HAS2, PBX3, USP9Y, SPC25, PHF1, SEMA4G, CUL4A, DSTYK, HLA-DOB, KCNJ10, KLHL15, XRN2, APOLD1, DAPK3, ERF, CHST7, FAM30A, HDAC2, OSER1, LDHC, RPL36AL, TM9SF3, IGFBP2, LRRC1, ZNF771,
CD69, LRRC36, LIN7B, NELFA, NUP214, WBP4, USF2, BCS1L, UHRF1, WWC1, ING1, TM6SF1, ATP5ME, TMEM254, MLLT1, ZNF594, AMH, FAM199X, SNRNP200, CENPU, MAP1LC3B, ZNF787, EIF3C, AZIN1, SLC35E2B,
ACAP2, MORF4L1, MLLT3, CALM2, PHOX2A, TDP1, NFKBIE, PRPF38A, RGS19, ZFAND5, SMS, TOR4A, ZNF23, PLRG1, CTNNA1, SEPTIN2, CCDC85B, DNAAF4, MORF4L2, PHGDH, ZNF34, CTR9, TGIF2, RBM33, MYADM,
MEG3, SEPTIN10, RBM27, RAMAC, SS18L1, IPO8, PNMA6A, CAPNS1, CDV3, NENF, PI4KB, FRS3, ARMCX3, MYBL2, ZNF529, GIMAP2, ACSS1, MARK3, GGT1, CCL8, NSA2, GRK6, ECD, SEC61B, PELO,
CLDND2, MPZL2, C12orf43, SMIM19, BACE1, ZNF595, RNF144A, DUSP6, PJA2, DPEP3, GLCE, PLCG2, ZNF768, PRKACB, LMCD1, FHIP2A, ICE1, MICAL2, ARPC1A, MTARC2, LRRC59, RWDD4, FANCI, COPA, TIMM29,
RABGAP1, EVC, PMPCA, KRT19, PHF2, ZBTB34, CENPQ, NOP58, YIPF2, CCL2, C1orf52, LUZP1, GRAMD2B, ABCD3, IFNAR2, POLR2E, FBXL3, RAMP1, GPSM1, SPTBN1, KRTAP4-4, SH3RF1, HSD17B12, USP7, THOC7,
APBA2, IRF5, EIF4G3, EHD1, MACROH2A2, ALDH2, HERC4, ARFGEF1, LMAN1, BORCS6, ITPR2, SCARF1, EGR1, ZNF649, BTBD3, PSMA5, AKAP8L, DEPDC1, DENND1C, COX6A1, PPM1K, MAGEB18, GEMIN4, DSG2, HYAL3,
TPBG, DAZAP1, SGO2, ZNF35, ACAA2, ANAPC16, MT1E, RCC1L, DCTN4, CRIPT, TBC1D31, HEXD, ZNF513, IREB2, THAP12, ABCC3, TIAL1, HOOK3, OXT, RIMKLB, RBSN, DCTN3, PHIP, LPAR6, HNRNPA0,
NUDCD2, DAB2, DST, CDK17, NSMF, PPIL4, SLC37A3, CYTL1, MTHFD1L, COL4A1, MTHFR, GTPBP4, FOXA1, TMEM169, AVEN, ESF1, RBM17, MFN1, CHRNE, MEF2B, UBLCP1, ABT1, HLA-E, ZMYM2, NR1D1,
MMP1, RNF208, ARSB, SRR, ZCCHC2, DAP3, ZNF302, TAB2, ZBTB20, GGH, PNPLA8, ID1, MAPK6, SLC6A15, MEF2A, TNRC18, MRE11, RNF20, DNAJA3, BIRC2, FOS, ZNF202, MOB1B, ZNF256, CARM1,
TIGD5, LIMS2, ENO3, SMDT1, CPEB3, ACCS, ASPM, DUSP18, IFT122, DYNLT2B, MTF1, RBM18, RPS3, CDC50B, DYNLT1, GOLGA8A, MYOM2, AP3S1, TIPARP, DNAJC25-GNG10, MPHOSPH6, FKBP10, IDH3B, ALG8, ZBTB17,
YIPF5, ANKRD9, ADAM12, SARDH, SNAP23, ARGLU1, VPS4B, C12orf57, SQOR, SOX17, METTL14, CYRIB, SCAMP1, POMGNT2, TMT1A, CSGALNACT1, TTC14, PGF, MYBBP1A, NEK6, ANKRD46, KRT82, NCOA4, LAMP2, CDCA7,
ZSWIM3, ALCAM, PTHLH, LRRC8A, INPP5E, UBE4A, TFF2, CLCC1, SAMD9, ZFP36L1, LRRC49, ODC1, DLGAP3, HIBCH, ZBTB2, SNX10, ATP6V1G1, IFIT1, FOXD1, UPRT, PAQR4, SPHAR, PTPRF, ZNF277, BNIP2,
YPEL5, RPL23, UBE2L3, IMMT, TLE5, ATP5MG, UBE2E2, RPS20, RGS1, TBCA, PELI1, CHCHD4, CLK2, WIPI2, FRMD4B, NME2, PKD1, KIRREL3, HACL2, HSPA5, MYC, ZNF443, CD5L, PLEKHA6, RAB11FIP2,
NOL3, KRT13, TM2D2, CBFB, ZDHHC14, ZNF385B, BCL3, THUMPD1, NIBAN1, MFN2, AP3M2, NHSL3, TBC1D19, SLC25A23, FERMT2, THRA, ACLY, ADNP, TUBG2, TIMM8B, MYADML, ARPC5, RPL18, GBP1, ZNF573,
DDX20, SRM, TRAF2, PARD6A, PINK1, LYN, RPS29, CCND3, KIF11, GATAD1, EFEMP2, CPNE7, CHMP2B, STRAP, PVRIG, MOV10, C8orf44, PTCHD1, STXBP3, GLOD4, MIOS, ANO10, A4GALT, PRRC2B, DDR1,
DCP2, HEXIM2, LHFPL2, TAPT1, TMEM86B, TMOD3, RNFT1, UGT2B7, MRPL53, LMNA, SEPTIN6, BIRC3, CD46, CCDC93, MPC1, CFDP1, HOXD4, FAHD1, SOX18, MPP3, COL5A2, IFT25, CNOT6, SLC29A3, NDST3,
NCKAP1, UGP2, FOXA3, MRC2, PDZRN3, MRPL11, PRR5L, CKLF, COX7C, TMEM163, KPNA2, RAB28, NDUFB10, WASF3, USP47, NDUFS4, LARGE1, NUDT1, SNRPE, DOCK4, ATP13A2, PMPCB, PEX19, APPBP2, PLAA,
RASEF, EGR3, EEF1AKMT3, DOLK, ACADS, VRK1, MAP1LC3A, SLC25A4, INCENP, PRR11, CALM1, NMB, EIF1AY, USPL1, NPC1, ZNF134, PTH2, ACOT8, HSD17B1, IQCH, NIPSNAP3A, RBBP9, ASB9, GET1, PSPC1,
ZC3H7B, FKBP2, ORC3, RB1, ASAP2, SPCS3, KDM2B, LSM12, NUSAP1, SIX6, DUSP2, NBPF14, EZH1, PPP2R1B, DPYD, MTERF3, WDR41, KAT5, TMX2, ECEL1, PCBP4, NDUFC1, IGFALS, FAM8A1, NEMF,
MLLT10, NADK2, HMGB2, AACS, C1orf35, CCDC82, F12, ATP1B3, XPO4, HLA-DRA, PRICKLE3, SLC39A3, RPL37A, SLC30A2, ITM2C, HEMGN, ACOT13, P3H2, LILRA2, PSMB6, VBP1, DACT1, VAMP5, COX14, DHRS7,
XRCC6, PIDD1, USP16, NOL8, CDC23, PRKG1, RBP4, CDC34, USP25, TMX3, CD99, ATL1, PGK1, TMEM64, CD44, CCDC106, SYF2, GRIK2, HDAC4, DENND4A, LYPLAL1, CFAP45, ZFP3, TRA2B, FTH1,
SNX11, ITGB1BP1, WRN, SPCS2, RBM15B, TEAD4, SLC61A1, MGMT, MMADHC, TADA2B, PDXDC1, TAF9B, RECQL5, ACP1, NLGN3, SLC30A7, MB21D2, ZFAND2B, TUT7, NDUFB1, DAAM1, KIDINS220, FOXJ2, ACTRT1, GTF2F2,
BTF3L4, HMGCS1, CHAF1B, BEND6, SCRIB, CDCP1, TMED9, PER2, SMIM12, NUP42, SMC4, ANKIB1, ATP13A3, MTCL2, CERS2, UTP3, TAB1, VN1R1, TDRD7, NAA38, LINC02870, KBTBD6, CYP27B1, GPANK1, SYNJ2,
BRD3, GTF3C5, GPRC5B, PLCXD1, CUL7, EIF2B4, FBXO34, R3HDM2, PIGA, TOPBP1, RPL34, USP3, CCT8, RHEB, HIRA, GIMAP6, ZNF14, PRAF2, EN1, MARCKSL1, C20orf141, SERPINA5, PPAN, CCDC28A, ASB16-AS1,
TMEM127, SPCS1, POLDIP3, LMTK3, WWOX, CD47, SLC25A46, SLC30A3, SFSWAP, BEGAIN, CDYL, SPART, DHX30, MAN1B1, MCM6, SH3D19, ZFP42, GSKIP, DNAJC8, ANTKMT, ARMCX1, LARP4B, GUF1, HNRNPK, TIMM8A,
CTTNBP2, CRNKL1, OAT, CORO1A, SH3BP4, RILP, AKAP7, RBCK1, ARPC2, ATP8B1, RPS7, A4GNT, RASSF8, DOC2B, CCDC59, KCNJ14, TPRKB, BABAM2, SPG11, COQ9, FABP3, BATF, CARD8, YWHAZ, DNAAF11,
ETF1, KCTD3, BCL6, SLC35E1, C9orf78, MPPE1, HNRNPLL, PPP2R2A, NGF, ITM2B, RUNX3, NUP107, KIF15, TATDN1, CCDC47, NR1D2, GCNT2, MICA, STAMBP, EMC4, RIT1, PALM2AKAP2, PARP9, ZNF205, PXDN,
PSMD9, LEO1, ASB1, IRF2BP1, WASL, DNER, INTS9, SPINT2, C4orf46, COG8, ALDOA, ZNF837, RPS27A, HACE1, RALA, EFL1, FKBP1B, RORA, DEDD2, AHCTF1, STX7, HLA-F, SLC27A3, NAMPT, FBXW9,
ACSM3, CUL5, NGLY1, RPL37, COX7A2L, TUBG1, IGSF9, HMGCR, STS, TRIM2, MAST4, CEP170B, TMC4, KLHDC2, QSOX2, HLA-DPB1, ATXN10, DENND2D, SRGN, MED8, SRSF9, ZMAT2, CDC26, CYYR1, CTSF,
NACC2, HIF1A, GNA11, TFG, TTC39B, PPA1, PHRF1, INTS8, VWCE, CCT7, RPL14, EFCAB12, CTDSPL, SART1, ZSWIM6, KIAA2013, RGS2, SC5D, HILPDA, MAST1, SYNE2, NEIL2, SH3BGRL2, SEZ6L2, MGAT2,
ZNF197, ATP6V1A, SRRM1, IFT88, SMAD6, HDHD5, CDT1, GP1BB, NIT1, KLHDC7B, TCERG1, ZNF668, DDX3Y, UBE2T, SNX2, RUFY2, AUNIP, FGF13, ASGR1, SPDYE1, PITPNM1, MNS1, RRP15, SLC38A1, NPC2,
ELOC, NME7, MKI67, SMARCD3, SPHK1, FBXO8, DNAJC13, ITGB7, FRA10AC1, UBE2C, MRPL9, BCAM, ERGIC3, GLO1, CAND1, GRWD1, ZSCAN21, CDK6, LARP7, HLF, PNPO, SSPN, CD300LG, MAS1, HES1,
ASF1A, MED25, MCCC2, TMEM62, LMF2, ABCC1, GLRX5, NEMP1, ATP5F1D, GORAB, PSMD8, PRDM11, HCFC1, AHNAK2, SUCLG2, METAP1, QRICH1, FKBP14, MTSS2, CD83, HAUS6, JCAD, HNMT, RAB1B, PPT1,
CHFR, MRPL41, SLC39A8, RPL19, METTL3, SLC44A1, GPSM2, SDF4, FKBP15, GSTA2, CROCC, NRIP1, CCP110, UAP1, ACAT2, XBP1, UMODL1, PDIA3, C6orf47, LPAR5, RPS6KA2, ZNF268, BUD31, BBX, TTC39C,
HSPA4L, CDR2, GNAI3, CYSLTR1, CA5B, THUMPD2, DPH2, LTBP4, CETN2, EXOC3-AS1, EIF2AK2, RHOT1, ANP32E, INSIG2, RAB4B, EIF3A, DCAF13, POP7, MITD1, WNT2, TMEM259, PRDM2, PDLIM2, SAT1, EBAG9,
ZC3H18, ALOX12B, GADD45B, RPA2, LIMA1, DNM3, RNF7, MTMR10, EPHB4, PTBP2, ZNF267, OSBPL1A, WDR13, WSB1, TP53TG3, CLPTM1, EPRS1, MON1B, MINAR1, TNFAIP3, DUSP11, CDH2, SRGAP3, TOMM20, RHPN1,
PPP1R15B, METTL21A, FLVCR1, HOXA9, KLK3, CEP76, EIF2A, TM2D3, GGNBP2, PITX3, PPM1J, COPS5, ABI3BP, MAU2, SLC7A6, ELMOD2, CYFIP1, STAG2, SAYSD1, PURA, TUB, SON, TXNRD2, CDC50A, ZNF211,
TP53BP1, CLNS1A, PIK3R1, SEPHS1, TSPO, IFI6, ZNRF2, PCMTD1, RPS21, MYCBP, NET1, TMOD2, HSH2D, BRCC3, NOL10, METTL17, GALNT12, SLC27A2, SMARCA5, CCM2, ZNF622, PIKFYVE, YPEL1, DNMBP, MFSD8,
DNAJC9, LXN, SPIN1, CDY1, SLC20A1, TNP1, HTATSF1, STRA13, ENGASE, EPM2A, AFG1L, PTTG1IP, EIF3D, DPEP2, HDAC1, MED10, MAML3, VAMP7, PSMA7, POLD2, CSNK1E, IFFO2, LUC7L2, ZNF362, ID3,
NUP85, TOMM34, BCAS4, ZNF30, TSPAN10, HNRNPR, STMN1, HCST, SNAPC4, C1orf54, STC2, CSTPP1, ABHD8, NDUFA12, DLK1, ADD3, RINT1, PTPN2, PLA2G6, HNF4A, FBXW2, YWHAH, METRN, LDOC1, ACOT7,
ABCB10, C1QBP, HECTD1, IL17D, SHLD2, PUM1, CHAMP1, OSBPL11, ZDHHC12, HSF4, ATP5F1E, FAM3A, SYT3, DYRK1A, TSPAN6, MBD4, B3GNT5, RBMS2, ZFYVE28, GLB1L2, NUFIP2, DNMT3A, JDP2, OCIAD1, NKIRAS1,
MRPL39, PHKG2, TGFB1, CIB1, NBR1, GLS, MTRR, PTP4A2, ROCK1, HOMER1, RPUSD3, TIMMDC1, AURKB, JMJD7-PLA2G4B, KMT5B, ZRANB1, CUL4B, CD34, FBXL5, COX10, CELF5, NT5C3A, TIPE1, SLC30A1, COX5B,
MYCBP2, SH3BGR, PHACTR1, TUSC2, UTP18, TPM2, PTP4A1, PTGS2, PPIG, SOCS4, DYRK2, PNRC2, SHPRH, CRYL1, BCOR, CDK5RAP3, P4HB, ZNF235, HSF2, UNC45A, KLHL25, IER5, ALPK1, COPS3, ZCCHC9,
SNHG32, BMP6, MYOG, ARHGEF6, FCHSD2, INSIG1, NDUFS1, CCS, NT5DC1, FBN1, STARD3NL, GASK1B, GSTP1, ZNF281, GMPS, CDK2AP1, MAPK8IP2, KRT14, GYPC, EED, SVOP, GTPBP10, FADS2, NDUFA1, RAP1B,
GFI1, UTP14A, DDHD2, CD164, RAE1, BEST3, MTFR1L, MKKS, VEGFB, KLHL20, LACTB2, PLEC, SPRY1, CARD6, KIN, NSUN5, CYB5B, BLCAP, ZNF593, COMMD3, WNT7A, RNF6, OPA3, LYPLA1, RAB31,
USP12, DIPK2A, FBXL19, ZCRB1, CCDC127, CMPK2, ACTG2, C1QL1, PRR14, CAPZA2, NAE1, NBL1, AP1AR, RPL29, MCRIP1, FNTA, SEC61G, IGBP1, POLR2C, TRMT5, OSTM1, UBL3, CBX3, TMA7, FKBP3,
PCSK4, PLXDC2, FERMT1, OLIG1, CREM, CD320, ZNF8, IFT56, SLC9A6, GUSB, GDE1, HIGD1A, ESD, CARS2, UGGT1, TM9SF2, SPATA2, TASP1, PPP1R2, CFD, EIF2D, TKT, CEBPB, MFAP4, CUTA,
AMER2, MRPL1, NEK1, YJU2, PRB4, TFB2M, DNAJC16, SIRT1, ICAM2, CFAP97, VEZF1, DNASE1L2, HNRNPA2B1, ST6GAL2, NINJ1, CMTM4, NRBF2, PIP5K1C, ADIPOR2, OGFOD2, H2BC21, IGF1R, APOC1, LAMC1, SORL1,
EPDR1, DGKH, MAD1L1, ZFYVE1, WDR82, BTG3, EIF3L, MTPN, IFT80, TSBP1, CRABP1, TRAM1, SEPHS2, NUDT5, RAB21, KPNA1, LHB, PFDN4, STOML1, NOL7, TPP2, PGLYRP2, MIMS2, MRPL20, PACSIN1,
GOLM2, SIVA1, YBX1, ZC2HC1A, BSPRY, PER3, HMGB1, TMEM134, ASRGL1, SLIRP, ZNF669, KLF10, BCKDHA, ACADSB, TNNI2, LAS1L, C9orf72, KLC2, PFKL, SOCS2, PLEKHF1, RAB40A, KATNAL2, PRDX1, MTCH2,
FABP5, CD86, VPS26B, BEAN1, RITA1, BRD2, RC3H2, RNF11, CYTIP, IMPA1, HSPH1, IL10RB, DSCC1, RTN4, C9orf43, VAT1L, ZNF559, PKMYT1, HIPK1, DPP3, XPA, LAMP1, GBP5, SRD5A3, PHAF1,
CXCL16, HOOK1, TMEM14C, ARF4, MIGA2, OSBPL5, DNTTIP2, ASXL3, CTBP2, RBM47, ASB7, R3HCC1L, SNRPB2, REC8, PAQR8, NDUFAB1, APLN, RSRC2, KRTAP4-11, CD109, RPS23, IARS2, ZEB1, NUCLEOLIN, CHST12,
SMAD2, GPRASP2, HAUS4, ZNHIT2, TERF2IP, NHP2, MBIP, BTBD7, EFHC1, RCOR1, NOS1AP, SLC37A4, TERF2, TBL1X, RASGRP1, ORAI3, APC2, FDFT1, ABCA7, UBE2D3, BRI3, RPS28, CLDN15, SLC24A5, P3H3,
TXNRD1, CCNL1, MYLIP, NT5DC2, NDUFA6, ZBTB11, IRF2BPL, STK17B, PSMB3, ANXA3, SDR39U1, HAT1, RNF146, B4GALT5, HACD3, EPC2, PRPF6, COX11, PPP1R26, ZNF77, SOCS3, TRMT112, RPL31, MRPL32, PFDN1,
POLE2, PPM1B, PBLD, RMDN1, TACC1, FYB1, KANSL3, VMP1, ARL6IP5, UBQLN3, APEX1, MRNIP, HSP90B1, ORMDL1, SRRT, SETD1A, ACBD6, FTO, GCNA, VCPKMT, PSMG2, GPX7, CNN3, FAM110B, WDR43,
SARAF, RBM12, TMEM109, SSX2IP, BEX2, RPL39, PIK3AP1, UCN, MTFMT, TRIM24, TSPAN13, EIF1B, NOA1, TXNDC15, CDK7, ADAM10, G6PD, AP3M1, RRM2B, HNRNPH3, SRP72, TEX2, CDC42EP3, TST, RCBTB1,
MRPL18, CLEC2B, PREPL, SRP14, FBP1, USP33, CFL2, KHK, NAV3, OAF, NCOA7, HVCN1, PPID, SYNJ1, EVA1C, C18ORF21, DARS1, DENR, PARG, TRIM17, BLOC1S2, MZF1, DIRC1, HDDC2, MRPL15,
KCTD5, PATZ1, PAG1, POLR2D, PHKB, ARL4A, FKBP9P1, UBE2D4, NKAP, ELOVL5, ARL13B, MGST2, UBL5, ITGB3BP, CYBRD1, TIMCC, SUZ12, PARP10, NOP10, SELENOP, GALNT7, RPS17, H2BC14, SPOCK1, RER1,
RNF114, RYR3, RLIG1, ZNF93, SNRPA, MAP4K3, CMTM6, ACSL3, MARCKS, ATG14, WBP1, NUDT8, ATP23, DUSP12, APOE, ANKRD54, URB1-DT, SLX1B, GPBP1L1, SEC24B, MEF2C, FEM1B, CLIC1, TNFAIP2, SSX3,
IRF7, PTPRU, TAX1BP1, ZC3H3, FANCB, TSC22D1, PCSK5, EIF4A2, NAAA, UQCC1, MAP2K4, MYH11, FLCN, SEC11C, NDUFS5, PARP1, JMJD6, TMX4, TRIM11, RAB10, ALYREF, GALNT13, MRFAP1, TUBB3, PBX2,
CDCA7L, MCFD2, GFPT1, PPP2CB, CHCHD7, LIG1, MIEF1, PDCD5, PCGF5, MMD, SERP1, CENPC, STXBP5, SLURP1, TSPYL1, CTSB, LPXN, LAP3, MSL2, PPP1R35, KPNB1, ISG15, SH3GLB1, PLCB4, UBTD2,
CTBS, COCH, MAP7D1, EZR, RDH13, DNAJA4, ANKRD28, ACTA2, DDX27, PCGF6, SOX15, TWF1, AP1G1, ADRB3, SCO1, UBXN6, MOB4, GABARAPL2, TMEM106B, DPPA4, H3-3B, MALL, IDH1, SMG8, CD226,
UBA2, DBP, COL5A3, KICS2, MCUB, GTF2A1, DYNLL1, HECA, SAR1A, CAMTA2, PPP1CC, SNF8, QTMAN, ANKH, ARL6IP4, PSME1, MFSD12, POLE4, THNSL2, ZNF766, R3HDM1, MAP2K5, PHF13, CLASRP, TCAIM,
COL18A1, DDX21, CSNK1G2, LCAT, SIL1, DAB1, CDHR5, GPAT3, CRLF3, SLAIN2, FLNA, LRRC42, AMD1, TNFAIP8, FZD2, KATNIP, NRBP2, GALNT15, TCEAL8, RBM5, DDX51, FAM135A, SCP2, FGFRL1, PCDHB12,
TOP2B, GAS2, CCNE2, DDX11, EMC3, MRPS30, USP8, LUC7L, ZFYVE21, USP11, HBD, PDE6D, MRM1, HPS5, KIFAP3, RPL24, LTV1, CREBRF, DNASE2, TRIB3, POLR1G, GKAP1, ZNF408, BCAT2, INTS15,
TARDBP, RHBDF1, IGF2BP1, JMY, WASHC4, CYP2E1, MED9, KRCC1, P2RY1, VPS33A, FTL, UROC1, MRPL13, CFL1, PPP2R5E, NAA25, HBEGF, COL5A1, BBC3, USP1, RPS5, SNRNP25, ELAVL3, CDC45, AP4B1,
RPL30, VAMP3, TEX55, FAM131A, CXXC5, NARF, PIGQ, THEM6, VPS45, PLEKHO2, PRNP, DYNC1LI1, UQCRFS1, C8orf76, NAGPA, FAM50B, MAST3, FYRD1, TRIM7, RPL26, ARHGEF10, NCBP3, CD48, IER3IP1, RHBDD3,
KIF2C, GPR143, TRIM27, SLTM, KDELR2, ABHD10, ENTR1, MTMR6, COL4A6, OAZ1, STK11, SAP18, MCM3AP, LANCL1, PGS1, PDRG1, MYSM1, CYB5A, DNA2, RNF111, DZANK1, GINM1, KIFC2, PSMB7, DCUN1D1,
RPS27, PIGO, PTER, MPHOSPH8, RABGGTB, DHFR, CENPO, CDC123, MST1, DNPH1, ADA, GRIA3, INTS10, DOC2A, CDKN1B, RABEP2, MAP3K7, HMG20A, SULF2, KCTD10, CKB, UBE2E1, BLTP1, EIF3E, PDGFRL,
RPS2, ZNF133, SMC6, PTBP1, HLA-C, ACKR2, PCDH1, RAP2C, C19orf25, PPM1H, GOPC, ERMP1, TCEA1, CACNG8, ANKRA2, VTI1B, SLC39A1, IMPDH2, CACNG7, ITGB2, TNFRSF18, CETP, MPHOSPH10, GFPT2, ZNF292,
LRRC56, SLC25A33, SETD2, HS3ST3A1, UQCR10, LRSAM1, SUMO3, MPST, ZNF565, AEBP1, EEF1AKMT2, PA2G4, EID1, PDCL, ANKMY2, H2AX, PRIM1, UBIAD1, KLF8, TRIP11, MYCT1, CREB3L4, DNAJB11, PAIP1, DPM3,
SEMA4C, ATP6V0C, PPP5C, C2orf69, RCN2, PCF11, PHKA2, EXOC2, MRRF, PREX1, TXN, CERS4, TK1, PHTF2, PIGL, RPS18, RGCC, PON3, M6PR, SERPINH1, PLEKHA2, ZNF79, SERAC1, PABPC3, SLC7A8,
FLNC, CILP, CDH17, OSBPL10, RBM39, TMED8, ATP6V0E1, TPST1, SNAI1, ASB16, RYK, PEX2, ABRAXAS1, CPOX, ITPK1, PDZD4, LEMD3, ZNF83, GLUL, CALCOCO2, TAF5, GOLT1B, NR4A2, ROGDI, GMPR2,
BIVM, TSPAN14, CEPT1, ITPR1, NOD1, LRP1, CEBPD, TXNDC9, STAT1, SAE1, CENPF, PTK2, CCR10, AKAP8, FADS1, DDX17, FYCO1, MRPS18B, GDPD3, CPM, ADK, ICA1L, TADA1, MARCHF5, COMTD1,
FAM20B, TOM1, NAA16, RPE, SCOC, SPINK2, ATP5MC3, NAP1L1

Study: PMID:17616640
Link: http://genesigdb.org/genesigdb/signaturedetail.jsp?signatureId=17616640-TableS3
